Set: chr15
Species: Homo sapiens
Database: Enrichr library Chromosome Location hg19
Set type: genes lying in a chromosome band
Resource: http://hgdownload.cse.ucsc.edu/downloads.html

Genes (971):
AAGAB, ABHD17C, ABHD2, ACAN, ACSBG1, ACTC1, ACTG1P17, ADAM10, ADAMTS17, ADAMTS7, ADAMTS7P1, ADAMTSL3, ADPGK, ADPGK-AS1, AEN, AFG2B, AGBL1, AGBL1-AS1, AKAP13, ALDH1A2, ALDH1A3, ALPK3, ANKDD1A, ANKRD34C, ANKRD34C-AS1,
ANKRD63, ANP32A, ANP32A-IT1, ANP32AP1, ANPEP, ANXA2, AP3B2, AP3S2, AP4E1, APBA2, APH1B, AQP9, AQR, ARHGAP11A, ARHGAP11B, ARID3B, ARIH1, ARNT2, ARPIN, ARPIN-AP3S2, ARPP19, ARRDC4, ASB7, ASB9P1, ATOSA,
ATP10A, ATP8B4, AVEN, B2M, BAHD1, BBS4, BCL2A1, BCL2L10, BLM, BLOC1S6, BMF, BNC1, BNIP2, BTBD1, BUB1B, BUB1B-PAK6, C15orf32, C15orf40, C15orf61, C15orf62, C2CD4A, C2CD4B, CA12, CALML4, CAPN3,
CATSPER2, CATSPER2P1, CCDC32, CCDC33, CCDC9B, CCNB2, CCNDBP1, CCPG1, CD276, CDAN1, CDIN1, CELF6, CEMIP, CEP152, CERNA1, CERS3, CERS3-AS1, CFAP161, CGNL1, CHAC1, CHASERR, CHD2, CHEK2P2, CHP1, CHRFAM7A,
CHRM5, CHRNA3, CHRNA5, CHRNA7, CHRNB4, CHST14, CHSY1, CIAO2A, CIB1, CIB2, CILP, CIMAP1C, CKMT1A, CKMT1B, CLK3, CLN6, CLPX, COMMD4, COPS2, CORO2B, COX5A, COXFA4L3, CPEB1, CPEB1-AS1, CPLX3,
CRABP1, CRAT37, CRTC3, CRTC3-AS1, CSK, CSNK1A1P1, CSNK1G1, CSPG4, CT62, CTDSPL2, CTSH, CTXN2, CTXND1, CXADRP2, CYFIP1, CYP11A1, CYP19A1, CYP1A1, CYP1A2, DAPK2, DCAF13P3, DDX11L9, DENND4A, DET1, DIS3L,
DISP2, DLL4, DMXL2, DNAAF4, DNAAF4-CCPG1, DNAJA4, DNAJC17, DNM1P35, DNM1P41, DNM1P46, DNM1P50, DPH6, DPH6-DT, DPP8, DRAIC, DTWD1, DUOX1, DUOX2, DUOXA1, DUOXA2, DUT, EDC3, EFL1, EFL1P1, EHD4,
EHD4-AS1, EID1, EIF2AK4, EIF3J, EIF3J-DT, ELL3, EMC4, EMC7, ENTREP2, EPB42, ETFA, EWSAT1, EXD1, FAH, FAM138E, FAM169BP, FAM174B, FAM219B, FAM227B, FAM30C, FAM81A, FAN1, FANCI, FBN1, FBXL22,
FBXO22, FBXO22-AS1, FEM1B, FES, FGF7, FMN1, FOXB1, FRMD5, FSD2, FSIP1, FURIN, GABARAPL3, GABPB1, GABPB1-AS1, GABPB1-IT1, GABRA5, GABRB3, GABRG3, GABRG3-AS1, GALK2, GANC, GATM, GCHFR, GCNT3, GCOM1, GDPGP1,
GJD2, GLCE, GLDN, GNB5, GOLGA2P10, GOLGA2P11, GOLGA2P7, GOLGA6A, GOLGA6B, GOLGA6C, GOLGA6D, GOLGA6L1, GOLGA6L10, GOLGA6L17P, GOLGA6L2, GOLGA6L22, GOLGA6L3P, GOLGA6L4, GOLGA6L5P, GOLGA6L6, GOLGA6L7, GOLGA6L9, GOLGA8A, GOLGA8B, GOLGA8CP,
GOLGA8DP, GOLGA8EP, GOLGA8F, GOLGA8G, GOLGA8H, GOLGA8IP, GOLGA8J, GOLGA8K, GOLGA8M, GOLGA8N, GOLGA8O, GOLGA8R, GOLGA8S, GOLGA8T, GOLM2, GPR176, GRAMD2A, GREM1, GTF2A2, HACD3, HAPLN3, HAUS2, HCN4, HDC, HDDC3,
HDGFL3, HERC1, HERC2, HERC2P10, HERC2P11, HERC2P2, HERC2P3, HERC2P7, HERC2P9, HEXA, HEXA-AS1, HIGD2B, HMG20A, HMGN2P46, HOMER2, HSP90AB4P, HSP90B2P, HYKK, HYPK, ICE2, IDH2, IDH3A, IGDCC3, IGDCC4, IGF1R,
IGHV1OR15-1, IGHV1OR15-3, IL16, IMP3, INAFM2, INO80, INSYN1, INSYN1-AS1, INTS14, IQCH, IQCH-AS1, IQGAP1, IRAIN, IREB2, ISG20, ISL2, ISLR, ISLR2, ITGA11, ITPKA, IVD, JMJD7, JMJD7-PLA2G4B, KATNBL1, KBTBD13,
KIF23, KIF7, KLF13, KLHL25, KNL1, KNSTRN, LACTB, LARP6, LCMT2, LCTL, LDHAL6B, LEO1, LETR1, LINC00052, LINC00593, LINC00597, LINC00923, LINC00924, LINC00926, LINC00927, LINC00928, LINC00929, LINC00930, LINC00933, LINC01169,
LINC01193, LINC01413, LINC01491, LINC01579, LINC01580, LINC01581, LINC01582, LINC01583, LINC01584, LINC01585, LINC01586, LINC02203, LINC02204, LINC02207, LINC02249, LINC02254, LINC02256, LINC02259, LINC02345, LINC02346, LINC02352, LINC02694, LINC02915, LINGO1, LINGO1-AS1,
LINGO1-AS2, LINS1, LIPC, LIPC-AS1, LMAN1L, LOC100128108, LOC100130111, LOC100131315, LOC100288203, LOC100288637, LOC100289656, LOC100419583, LOC100422556, LOC100507472, LOC101926911, LOC101927079, LOC101927310, LOC101927751, LOC101928042, LOC101928134, LOC101928174, LOC101928414, LOC101928725, LOC101928907, LOC101928988,
LOC101929076, LOC101929439, LOC101929457, LOC101929586, LOC101929679, LOC102723335, LOC102723344, LOC102723493, LOC102724034, LOC102724452, LOC102724760, LOC103171574, LOC104613533, LOC105370757, LOC105370792, LOC105370802, LOC105370829, LOC105370941, LOC105370943, LOC105370954, LOC105376731, LOC145694, LOC145783, LOC145845, LOC283683,
LOC283710, LOC283731, LOC338963, LOC400464, LOC440300, LOC440311, LOC642131, LOC642423, LOC645752, LOC646214, LOC646938, LOC727751, LOC729739, LOC91450, LOXL1, LOXL1-AS1, LPCAT4, LRRC28, LRRC49, LRRC57, LRRK1, LTK, LUNAR1, LYSMD2, LYSMD4,
MAGEL2, MAN2A2, MAN2C1, MAP1A, MAP2K1, MAP2K5, MAPDA, MAPK6, MAPKBP1, MCTP2, MEF2A, MEGF11, MEIS2, MESD, MESP1, MESP2, MEX3B, MFAP1, MFGE8, MGA, MGC15885, MINAR1, MINDY2, MIR1179, MIR1233-1,
MIR1233-2, MIR1266, MIR1268A, MIR1272, MIR1276, MIR1282, MIR1302-10, MIR1302-11, MIR1302-2, MIR1302-9, MIR1469, MIR147B, MIR184, MIR190A, MIR211, MIR2116, MIR3118-2, MIR3118-3, MIR3118-4, MIR3174, MIR3175, MIR3529, MIR3713, MIR3942, MIR422A,
MIR4310, MIR4311, MIR4312, MIR4313, MIR4508, MIR4509-1, MIR4509-2, MIR4509-3, MIR4510, MIR4511, MIR4512, MIR4513, MIR4514, MIR4515, MIR4712, MIR4713, MIR4713HG, MIR4714, MIR4715, MIR4716, MIR5009, MIR5094, MIR548AP, MIR548H4, MIR549A,
MIR5572, MIR5701-1, MIR5701-2, MIR5701-3, MIR6085, MIR626, MIR627, MIR628, MIR629, MIR630, MIR631, MIR6766, MIR6859-1, MIR6859-2, MIR6859-3, MIR6859-4, MIR6881, MIR6882, MIR7-2, MIR7706, MIR7973-1, MIR7973-2, MIR8063, MIR8067, MIR9-3,
MIR9-3HG, MKRN3, MNS1, MORF4L1, MPI, MRPL42P5, MRPL46, MRPS11, MTFMT, MTHFS, MTMR10, MYEF2, MYO1E, MYO5A, MYO5C, MYO9A, MYZAP, NBEAP1, NDN, NDUFAF1, NDUFAF4P1, NEDD4, NEIL1, NEO1, NF1P2,
NGRN, NIPA1, NIPA2, NMB, NOP10, NOX5, NPAP1, NPTN, NPTN-IT1, NR2E3, NR2F2, NR2F2-AS1, NRG4, NSMCE3, NTRK3, NTRK3-AS1, NUSAP1, NUTM1, OAZ2, OCA2, OIP5, OIP5-AS1, ONECUT1, OR4F13P, OR4F15,
OR4F4, OR4F6, OR4M2, OR4N3P, OR4N4, OTUD7A, PAK6, PAK6-AS1, PAQR5, PARP16, PARP6, PATL2, PCAT29, PCLAF, PCSK6, PCSK6-AS1, PDCD6IPP2, PDCD7, PDE8A, PDIA3, PEAK1, PEX11A, PGBD4, PGPEP1L, PHGR1,
PIAS1, PIERCE2, PIF1, PIGB, PIGBOS1, PIN4P1, PKM, PLA2G4B, PLA2G4D, PLA2G4E, PLA2G4E-AS1, PLA2G4F, PLCB2, PLEKHO2, PLIN1, PML, POLG, POLR2M, POTEB, POTEB2, POTEB3, PPCDC, PPIB, PPIP5K1, PPIP5K1P1-CATSPER2,
PPP1R14D, PRC1, PRC1-AS1, PRKXP1, PRMT2IP, PRTG, PSMA4, PSTPIP1, PTPN9, PWAR1, PWAR4, PWAR5, PWAR6, PWARSN, PWRN1, PWRN2, PWRN3, PWRN4, PYGO1, RAB11A, RAB27A, RAB8B, RAD51, RAD51-AS1, RAMAC,
RASGRF1, RASGRP1, RASL12, RBPMS2, RCCD1, RCN2, REC114, REREP3, RFX7, RGMA, RHCG, RHOV, RLBP1, RMDN3, RNF111, RNU6-2, RORA, RORA-AS1, RORA-AS2, RPAP1, RPL4, RPLP1, RPP25, RPS17, RPS27L,
RPUSD2, RSL24D1, RTF1, RYR3, SALRNA2, SALRNA3, SAXO2, SCAMP2, SCAMP5, SCAND2P, SCAPER, SCARNA14, SCARNA15, SCG3, SCG5, SEC11A, SECISBP2L, SELENOS, SEMA4B, SEMA6D, SEMA7A, SENP8, SERF2, SERF2-C15ORF63, SERINC4,
SH2D7, SH3GL3, SHC4, SHF, SIN3A, SKIC8, SKOR1, SLC12A1, SLC12A6, SLC24A1, SLC24A5, SLC27A2, SLC28A1, SLC28A2, SLC30A4, SLC51B, SLCO3A1, SLTM, SMAD3, SMAD6, SMASR, SNAP23, SNAPC5, SNHG14, SNHG21,
SNORA24B, SNORA41B, SNORD107, SNORD108, SNORD109A, SNORD109B, SNORD115-1, SNORD115-10, SNORD115-11, SNORD115-12, SNORD115-13, SNORD115-14, SNORD115-15, SNORD115-16, SNORD115-17, SNORD115-18, SNORD115-19, SNORD115-2, SNORD115-20, SNORD115-21, SNORD115-22, SNORD115-23, SNORD115-24, SNORD115-25, SNORD115-26,
SNORD115-27, SNORD115-28, SNORD115-29, SNORD115-3, SNORD115-30, SNORD115-31, SNORD115-32, SNORD115-33, SNORD115-34, SNORD115-35, SNORD115-36, SNORD115-37, SNORD115-38, SNORD115-39, SNORD115-4, SNORD115-40, SNORD115-41, SNORD115-42, SNORD115-43, SNORD115-44, SNORD115-45, SNORD115-46, SNORD115-47, SNORD115-48, SNORD115-5,
SNORD115-6, SNORD115-7, SNORD115-8, SNORD115-9, SNORD116-1, SNORD116-10, SNORD116-11, SNORD116-12, SNORD116-13, SNORD116-14, SNORD116-15, SNORD116-16, SNORD116-17, SNORD116-18, SNORD116-19, SNORD116-2, SNORD116-20, SNORD116-21, SNORD116-22, SNORD116-23, SNORD116-24, SNORD116-25, SNORD116-26, SNORD116-27, SNORD116-28,
SNORD116-29, SNORD116-3, SNORD116-30, SNORD116-4, SNORD116-5, SNORD116-6, SNORD116-7, SNORD116-8, SNORD116-9, SNORD13D, SNORD13E, SNORD16, SNORD18A, SNORD18B, SNORD18C, SNORD64, SNRPA1, SNRPN, SNUPN, SNURF, SNX1, SNX22, SNX33, SORD, SORD2P,
SPATA41, SPATA8, SPATA8-AS1, SPESP1, SPG11, SPG21, SPINT1, SPPL2A, SPRED1, SPTBN5, SQOR, SRP14, SRP14-DT, ST20, ST20-AS1, ST20-MTHFS, ST8SIA2, STARD5, STARD9, STOML1, STRA6, STRC, STRCP1, SV2B, SYNM,
TARS3, TBC1D21, TBC1D2B, TCF12, TERB2, TEX9, TGM5, TGM7, THAP10, THBS1, THSD4, THSD4-AS1, THSD4-AS2, TICRR, TIPE3, TIPIN, TJP1, TLE3, TLN2, TLNRD1, TM2D3, TM6SF1, TMC3, TMC3-AS1, TMCO5A,
TMCO5B, TMED3, TMEM202, TMEM202-AS1, TMEM266, TMEM62, TMEM87A, TMOD2, TMOD3, TP53BP1, TPM1, TRIM69, TRIP4, TRPM1, TRPM7, TSLIG3B, TSPAN3, TTBK2, TTC23, TTLL13, TUBGCP4, TUBGCP5, TYRO3, TYRO3P, UACA,
UBAP1L, UBE2Q2, UBE2Q2P1, UBE2Q2P16, UBE2Q2P2, UBE3A, UBL7, UBL7-DT, UBR1, ULK3, ULK4P1, ULK4P2, ULK4P3, UNC13C, UNC45A, USP3, USP3-AS1, USP50, USP8, VPS13C, VPS18, VPS33B, VPS39, WASH3P, WDR72,
WDR73, WDR76, WDR93, WHAMM, WHAMMP1, WHAMMP2, WHAMMP3, ZFAND6, ZFYVE19, ZNF106, ZNF280D, ZNF592, ZNF609, ZNF710, ZNF710-AS1, ZNF770, ZNF774, ZSCAN2, ZSCAN29, ZWILCH
